nuclear RNA surveillance (GO:0071027)
Caenorhabditis elegans, WormEnrichr library GO Biological Process AutoRIF Predicted zscore

Set type: genes predicted for the term from their co-expression with genes already linked to it

Genes (200):
zen-4, gcn-2, mtm-3, attf-3, F26G1.1, efl-1, lin-35, lin-13, nrde-1, bath-34, cdh-4, npp-6, btf-1, athp-1, F57C9.4, Y119C1A.1, prp-8, trr-1, dcr-1, mel-28, smk-1, smc-6, citk-1, ubr-5, gip-2,
cdc-5L, cfp-1, mbtr-1, pash-1, smgl-2, ama-1, dcap-2, patr-1, sin-3, daf-15, set-5, noca-1, sdc-3, ergo-1, C50F2.2, aap-1, let-418, ints-2, T26A5.2, mre-11, rpb-2, rgr-1, F12F6.1, ubr-4, parg-1,
mcm-7, mtr-4, npp-8, apr-1, ddx-17, vps-11, sax-2, mus-101, npp-15, rig-4, athp-2, sec-6, npp-21, capg-2, rcq-5, taf-1, toe-1, F55A11.4, ubq-1, sdc-1, citk-2, rrf-3, icp-1, tra-2, mes-4,
tim-1, ctf-18, smc-3, evl-14, eri-1, cpsf-1, nasp-2, hsr-9, Y50D4A.1, nmy-2, spt-5, T16G12.6, cua-1, spt-16, nfi-1, Y77E11A.7, drsh-1, T24B8.7, set-21, met-2, soap-1, pcaf-1, tbck-1, ztf-8, ssl-1,
zyg-9, lin-49, Y24F12A.1, apc-17, npp-10, capg-1, duo-3, bltp-2, swsn-7, atm-1, mcm-3AP, ccep-97, mcd-1, tftc-3, F23D12.2, let-363, kin-18, rme-6, ani-1, dpl-1, pole-1, smc-5, him-17, him-1, aspm-1,
mtk-1, depd-5, usp-46, cip-2A, ttc-17, xpo-1, brf-1, hrde-4, let-765, smg-3, fbxa-206, dsh-2, sftb-1, smrd-1, crml-1, bmk-1, rad-54.L2, R11D1.1, W05H9.2, emb-5, clsp-1, smc-4, srgp-1, pold-1, polq-1,
gip-1, cam-1, prp-18, hcp-6, mes-3, T10B11.8, spd-5, cpsf-3, nop-1, rod-1, fcd-2, rbr-2, dom-3, Y110A7A.9, gon-4, hcf-1, hira-1, mcm-4, atl-1, top-2, unc-40, isw-1, ccar-1, ythc-2, npp-3,
imb-2, tlk-1, F46B6.5, lex-1, sas-1, set-2, sur-2, swsn-4, dpy-28, rad-50, sumv-1, B0511.12, trpp-9, gldr-2, cku-70, teg-4, thoc-2, hrpk-2, snpc-4, apc-1, ddb-1, F54B3.1, gei-6, rif-1.1, catp-8
